Organism: Caenorhabditis elegans
Source: WormBase phenotype annotations

Genes whose perturbation gives this phenotype (2):
- umps-1 (Orotidine 5'-phosphate decarboxylase): (allele) WB:WBVar00089076
- sdc-2 (Sex determination and dosage compensation protein sdc-2): (RNAi) WBPaper00026779

Further genes annotated to more specific terms (23):
- 21ur-12960 (ncRNA)
- anr-1 (ncRNA)
- C18A11.14
- C25D7.19
- capg-1 (Condensin complex subunit capg-1)
- dpy-21 (Lysine-specific demethylase 9)
- dpy-22 (Mediator of RNA polymerase II transcription subunit 12)
- dpy-23 (AP-2 complex subunit mu)
- dpy-26 (Condensin complex subunit dpy-26)
- dpy-27 (Chromosome condensation protein dpy-27)
- dpy-28 (Condensin complex subunit 1)
- dpy-30 (Dosage compensation protein dpy-30)
- F59G1.10 (ncRNA)
- F59G1.12 (ncRNA)
- F59G1.13 (ncRNA)
- F59G1.4 (LisH domain-containing protein;VQ domain-containing protein)
- let-7 (ncRNA)
- lin-4 (ncRNA)
- sdc-3 (Zinc finger protein sdc-3)
- set-1 (Histone-lysine N-methyltransferase set-1;SET domain-containing protein)
- set-4 (Histone-lysine N-methyltransferase Suv4-20)
- sex-1 (Steroid hormone receptor family member cnr14)
- xol-1 (XO lethal protein 1)

Phenotype: sexually dimorphic lethality
Animals die prematurely at any stage of the life cycle in a sex dependent manner.
Identifier: WBPhenotype:0000064
Parent terms: is a lethal
Child terms with annotated genes: X0 lethal (16); XX lethal (14)
